Organism: Homo sapiens
Source: ChEA3 tissue library, pancreas
Content: genes co-expressed with the factor in samples of this tissue

Co-expressed genes (300):
CENPUP1, MGAT2P1, MRPL49P2, WI2-88277B6.1, TRBJ1-2, LL22NC03-88E1.18, PRYP1, OSBPL9P1, NANOGP9, TBC1D3P3, OR51M1, IGLV4-3, CTD-2396E7.7, RP11-499P1.1, RP11-476J6.1, TRAJ31, TGIF2LX, RP11-317M22.1, OR4C10P, RPS3AP35, FAM25EP, EEF1DP8, NBPF5P, IGHV1-45, RPL7L1P2,
RP11-1012A1.10, RP11-753G20.2, RP11-428J1.2, IGHV1OR16-3, RPS20P32, RP11-351E7.2, CTC-470E21.1, IGLVI-70, RP11-499O7.4, MTCO1P27, MRPL57P8, TRGV11, TRGVA, SLC25A24P1, RP11-471M2.4, RP11-440L16.1, AP000275.64, IGHV1-17, IGKV5-2, STMN1P1, IGHV1-12, OR13H1, RP11-123C21.3, CTD-2024I7.1, DUTP7,
CTC-329H14.1, FABP7P1, OR5T2, RP11-15P13.1, AC007394.3, RP3-408N23.4, AC093850.1, RP11-317P15.6, AC084290.2, RGS5, CLCP1, SSU72L3, OR2S2, SOD1P3, SIGLEC20P, RP5-1099C19.2, RP11-645C24.6, ANXA1, RPS2P25, OR13C1P, HMGB3P9, PPIL1P1, RPL18AP7, RPL35AP35, AC078899.4,
PGBD4P2, AC006499.5, RP11-396C23.3, RP1-125I3.4, CTD-2138O14.1, RP11-3K16.1, RP11-536P16.2, OSTCP8, RP11-17E4.1, OR10D4P, TXNP4, RP11-848D3.4, TMEM14DP, OR51I1, RP11-508N12.3, RPL21P40, RP1-72A23.3, CD24P2, CABYRP1, TXNP3, AC016909.2, KRT18P62, LSM6P2, RP11-723C11.2, RP13-488H8.1,
HSPE1P13, RP11-541H12.1, METTL8P1, S100A4, RP11-708L7.9, RP11-33E24.3, RP11-156J23.1, RPL30P16, MYMK, RP11-775A1.2, RP11-339F13.2, UQCRHP2, DASS-312M4.10, RP11-812I20.2, RP11-777B9.4, COX4I2, CKS1BP5, MTCO1P54, BNIP3L, RP11-1094M14.1, NBPF6, AC083855.5, RP3-406C18.1, RP1-28C20.1, RP11-615I16.1,
AC005522.6, LHX8, AC139712.1, RP11-481E4.1, CIAO2AP1, AK6P1, MTND1P6, OR51B5, HEMGN, ADAM2, CTD-2347I17.1, MARK3P3, RP11-483M24.2, TMEM235, RP3-406C18.2, OR5W1P, RP11-338C15.2, MRPL35P1, RHO, RP11-368M16.6, RP11-339A7.1, RERGL, CHCHD2P3, RP11-81H14.4, CTD-2015B23.2,
CASP1P2, SNRPGP10, RP4-635A23.3, RP4-620E11.4, RP11-87N24.1, PRAMEF31P, RP11-292K15.2, RP11-337A23.5, OR2AP1, RP11-552E4.2, PPIAP30, CT45A5, NDUFB9P1, AL133247.3, RPL17P19, SOX5P1, AC083862.6, OR13C3, RPL34P31, RP11-390F4.2, RP11-466J24.1, RP11-15H20.2, RP11-170N16.2, RP11-552J9.12, COX6B1P2,
RPL21P17, NUTF2P6, RP11-435I10.5, RP11-458F8.3, RP11-317B7.2, ATP5MGP7, CT45A10, GMPSP1, NSUN3, CDC27P1, NME5, RP11-829H16.5, RP11-34P1.4, NDUFB4P10, CARD17P, BNIP3P35, ATP5MGP3, RPS23P2, RP11-248E9.7, CTD-2583A14.1, SPINK13, HMGN2P32, STX8P1, OR5BJ1P, OR4T1P,
RP11-101O6.2, CARD16, CR848007.5, CES1P2, CST12P, SPANXA1, SPANXA2, CAMK1G, RP11-146D12.6, RP11-327I22.3, SRRM1P2, S100A5, TEX13B, PROKR2, SNRPEP10, RP11-155G14.1, CTD-2228K2.1, RP11-50B3.1, AK5, RP5-884C9.3, RP11-49K24.9, SLC25A3P2, RP11-681L4.1, RPS26P49, SKP1P3,
RP11-244K5.7, RP4-714D9.4, TMEM256P2, GAGE12H, RP11-745O10.4, SF3A3P2, RP11-479F13.1, RP11-1082I11.2, TRBV10-1, H2AZP1, CTC-295J13.3, RP11-249L21.4, RP11-439E19.6, RP11-384B12.2, PSMC1P4, PASD1, NF1P12, RP11-49E18.1, AC007563.4, SRIP1, FRG2GP, RP11-228O6.2, SNX18P14, RP11-674I16.1, AC013444.1,
KRT18P31, AC013262.1, NTMT2, AC016717.1, RP11-366L18.1, RP11-497K15.1, SUB1P1, RRM2P2, NDUFA1, NDUFB3, RP11-438P9.2, TRBV12-4, HIGD1AP2, KB-1090H4.2, AC093142.2, COX5BP3, RP11-275I14.2, FRG2MP, ABHD17AP6, RP11-801G16.2, RP11-496H15.2, OR2A14, PPIAL4F, RPS27, RP11-302F12.2,
AC007679.1, MPV17, OR7E117P, RPL9P16, SPMAP2L, OR51B8P, SEC62, RPS3AP32, RP11-509M23.1, RP6-24A23.6, RP11-140C5.3, PPIAP28, EBLN1, AC013404.1, CH507-152C13.4, CHURC1, AC005178.1, RP11-11A9.2, ALPI, MYL12AP1, HSPE1P7, RPL7L1P7, DCAF13P3, RP11-12A20.8, RP11-63P12.2

Transcription factor: POU1F1 (POU class 1 homeobox 1)
